Organism: Schizosaccharomyces pombe
Source: PomBase single-locus phenotype annotations

Genes whose perturbation gives this phenotype (3):
- bir1 (survivin Bir1): cut17-275 (amino_acid_mutation, Not assayed or wild type, microscopy) PMID:11554922
- ubc11 (ubiquitin-conjugating enzyme E2-C Ubc11): ubc11-P93L (amino_acid_mutation, Not assayed or wild type, Western blot assay) PMID:23442800
- ubc4 (ubiquitin-conjugating enzyme Ubc4): ubc4-P61S (amino_acid_mutation, Not assayed or wild type, Western blot assay) PMID:23442800

Phenotype: normal anaphase-promoting complex-dependent protein catabolic process
A cellular process phenotype observed in the vegetative growth phase of the life cycle in which the occurrence of ubiquitin-dependent protein degradation with ubiquitin-protein ligation catalyzed by the anaphase-promoting complex, and mediated by the proteasome, is normal (i.e. indistinguishable from wild type).
Identifier: FYPO:0003594
Synonyms: normal anaphase-promoting complex-dependent proteasomal ubiquitin-dependent protein catabolic process; normal anaphase-promoting complex-dependent protein catabolic process during vegetative growth; normal anaphase-promoting complex-dependent protein degradation
Parent terms: is a normal cellular process during vegetative growth
